Organism: Mus musculus
Source: Alliance of Genome Resources curated wild-type expression
Aspect: anatomical structure

Genes expressed here (8):
- Limk2 (LIM domain kinase 2): (TS28, immunohistochemistry) PMID:16399995
- Hmgn2 (high mobility group nucleosomal binding domain 2): (TS25, RNA in situ) PMID:9727833
- Runx1 (runt related transcription factor 1): (TS28, knock-in reporter) PMID:12811823
- Lmo4 (LIM domain only 4): (TS28, immunohistochemistry) PMID:15805422; (TS28, knock-in reporter) PMID:15805422
- Cep164 (centrosomal protein 164): (TS28, knock-in reporter) PMID:31990917
- Apoc2 (apolipoprotein C2): (TS27, immunohistochemistry) PMID:21059267; (TS28, immunohistochemistry) PMID:21059267
- Icam1 (intercellular adhesion molecule 1): (TS24, immunohistochemistry) PMID:8937744
- Lpl (lipoprotein lipase): (TS27, immunohistochemistry) PMID:21059267; (TS26, immunohistochemistry) PMID:21059267

Structure: respiratory bronchiole epithelium
Identifier: EMAPA:35730
Parent terms: is a bronchiole epithelium; part of respiratory bronchiole
